# Nuclear receptor subfamily 2 group F (NR2F)

Organism: Homo sapiens
Source: HGNC gene groups

Members (3):
- NR2F1 (nuclear receptor subfamily 2 group F member 1)
- NR2F2 (nuclear receptor subfamily 2 group F member 2)
- NR2F6 (nuclear receptor subfamily 2 group F member 6)

Identifier: HGNC group 2075
Parent terms: subgroup of Nuclear hormone receptors (NR)
